Organism: Homo sapiens
Source: miEAA, GO Annotations indirect mature

microRNAs (50):
hsa-miR-103a-3p, hsa-miR-107, hsa-miR-130a-3p, hsa-miR-130b-3p, hsa-miR-193b-3p, hsa-miR-19a-3p, hsa-miR-19b-3p, hsa-miR-301a-3p, hsa-miR-301b-3p, hsa-miR-30c-5p, hsa-miR-34a-5p, hsa-miR-3666, hsa-miR-4263, hsa-miR-4282, hsa-miR-4295, hsa-miR-4509, hsa-miR-454-3p, hsa-miR-4671-3p, hsa-miR-4744, hsa-miR-4799-5p, hsa-miR-548a-5p, hsa-miR-548ab, hsa-miR-548ad-5p, hsa-miR-548ae-5p, hsa-miR-548ak,
hsa-miR-548am-5p, hsa-miR-548ap-5p, hsa-miR-548aq-5p, hsa-miR-548ar-5p, hsa-miR-548as-5p, hsa-miR-548au-5p, hsa-miR-548av-5p, hsa-miR-548ay-5p, hsa-miR-548b-5p, hsa-miR-548bb-5p, hsa-miR-548c-5p, hsa-miR-548d-5p, hsa-miR-548h-5p, hsa-miR-548i, hsa-miR-548j-5p, hsa-miR-548k, hsa-miR-548l, hsa-miR-548o-5p, hsa-miR-548w, hsa-miR-548y, hsa-miR-559, hsa-miR-576-5p, hsa-miR-577, hsa-miR-651-5p, hsa-miR-8054

microRNA set: positive regulation of dopamine metabolic process (GO:0045964)
